Transcription factor: RBPJ (recombination signal binding protein for immunoglobulin kappa J region)
Species: Homo sapiens
Database: ChEA3 tissue library, circulatory
Content: genes co-expressed with the factor in samples of this tissue

Co-expressed genes (300):
TTC39B, SLC30A4, SERINC5, CLEC7A, HYCC2, CA5B, PDE1B, SPOPL, GPR83, ZBTB25, C5AR2, UBXN2B, SPN, SLC30A2, CNOT2, NHLRC3, SLC24A4, SLC35A3, SRGAP1, AKAP5, EPS15, PIAS2, MAF, ARIH1, ZNF788P,
NPFFR1, NANOG, ACAP2, C5AR1, ZNF382, MAP3K2, PGBD4, KIF6, DNAL1, MDM4, PAPOLG, ZNF273, SAG, ZNF891, GPR155, HACE1, CACNB4, SRGAP3, FRRS1L, FOXN2, C3orf70, RP11-1016B18.1, CTC-281F24.3, CATSPER2, HLA-DQA1,
POLK, ZC3H12D, FBXL20, TCEANC, KIR3DX1, HECA, MINDY2, WDR31, ZFP82, MTX3, DENND1B, NCKAP1L, ZNF527, WHAMMP3, ASPA, TMEM236, ZNF37BP, ETNK1, FAM227A, HYKK, PDE6A, CD226, SLC14A2, SUZ12P1, THAP6,
IL15, IKZF2, PTBP2, SIGLEC15, GPLD1, MOB1B, GRAMD4P3, ZNF383, TNRC6B, KLHL33, NAPB, DCUN1D1, ZNF568, LRRC74B, PLA2G12A, PLXDC1, ZNF493, PDK1, PTEN, STK4, ZNF674, WDFY2, LILRA2, TAPT1, CA5A,
GLB1L3, SLC25A16, GABPB2, STXBP4, HERC4, CD38, RCAN3, GDAP2, MMS22L, GYG2P1, DOCK8, CROCCP3, MAP3K13, PPP1CB, ZNF844, EML6, ITK, MCF2L2, FOXP2, CTCFL, ARL17B, GANC, SEC14L5, DNAJB14, PPP2R5C,
C2orf81, CYTH4, THAP5, SCAND2P, TMEM106B, ZNF224, SOAT1, CASP8, FBXO48, ZNF826P, FAM13A, ZNF556, GPR85, ZNF665, ZNF652, ZNF969P, RP11-307A17.2, ZNF506, NAPEPLD, OPRD1, ZFC3H1, REL, FCAR, ZBTB20, EEIG2,
FAM221A, ZNF566, RNASEH2B, CHRNA7, ZNF439, HCAR1, LYRM7, C2, ZNF611, ZNF793, TRIM38, TOGARAM2, NOTCH2NLA, RC3H1, RP11-111M22.2, CCSAP, PHC3, UGT1A1, GOLM2, CARF, MXD1, SPIB, METTL21A, RP11-437B10.1, TLK1,
UBE2Q2P2, PRDM7, MRPL42, DLEU1, NAPG, SFT2D2, WDR17, ZNF780A, GK5, LILRB1, KLRD1, KCNA7, NAALADL2, STK3, ZNF264, ZNF385D, HAVCR2, PPM1B, APOL6, CCR4, ZNF736, ASB3, CATSPERG, HSPBAP1, RHD,
ZEB2, BRWD1, LRRC58, CD209, CYP4F8, ZNF660, BBIP1, TSNAX, SCIN, ZNF667, EMSY, HELB, INO80D, SAMD8, ZKSCAN3, RUFY2, RP5-1000K24.2, RAB11FIP2, FBXL4, BEST1, EFCAB6, SACM1L, ZNF621, WNT2B, CEP57L1,
LNPK, C1GALT1, CSMD3, AEBP2, TMOD2, SEC14L6, ZNF440, ATXN7, PIK3C3, AVPR1A, SLC35E3, S100PBP, XRN1, NUGGC, HELZ, ACSM2B, EEF1AKMT2, SLC27A5, RO60, AC010287.1, UBE2W, PUS7L, FOXL2NB, ZNF829, ARHGAP15,
ATXN3, RSKR, CFAP97D1, FBXO27, ZNF546, ZNF654, EBF1, ZNF430, MARCHF1, CAMK1D, CYP3A5, WFDC1, KRABD5, FGFR1OP2, SEPTIN14, RAB8B, C16orf54, EFCAB3, MCTP2, DMXL2, SSBP2, ZNF626, GREB1, RGMA, DDHD1,
NF1, RORA, ADCY2, STXBP3, PSD4, ZNF713, SAR1B, MYO1F, GPM6B, GCSAML, LCOR, C4orf36, SNX27, TCEANC2, RP11-33B1.1, MKLN1, KDM7A, TYW5, GPCPD1, RP11-648O15.1, PRRG4, SMCHD1, TAF9B, RERG, LCP1
